abnormal kidney venous blood vessel morphology
Mus musculus, Mouse Genome Informatics, Mammalian Phenotype annotations of single-gene genotypes

any structural anomaly of the network of tubes that return blood from the renal tissues to the systemic circulation

Identifier: MP:0011311
Parent terms: is a abnormal kidney vasculature morphology; is a abnormal vein morphology
Child terms with annotated genes: abnormal renal vein morphology (1)

Genes whose perturbation gives this phenotype (1):
- Foxc1 (forkhead box C1): Foxc1<ch>/Foxc1<ch> PMID:5500588

Further genes annotated to more specific terms (1):
Lefty1
